PPWD1
Homo sapiens, miEAA, miRTarBase mature

microRNAs (32):
hsa-miR-142-5p, hsa-miR-143-5p, hsa-miR-146a-5p, hsa-miR-146b-5p, hsa-miR-32-3p, hsa-miR-340-5p, hsa-miR-361-3p, hsa-miR-3622a-3p, hsa-miR-3622a-5p, hsa-miR-3622b-3p, hsa-miR-3944-5p, hsa-miR-4423-3p, hsa-miR-4502, hsa-miR-4662a-5p, hsa-miR-4699-3p, hsa-miR-4773, hsa-miR-4775, hsa-miR-4999-5p, hsa-miR-548ao-5p, hsa-miR-548at-5p, hsa-miR-548ax, hsa-miR-5582-5p, hsa-miR-5590-3p, hsa-miR-561-3p, hsa-miR-589-5p,
hsa-miR-606, hsa-miR-630, hsa-miR-6768-3p, hsa-miR-6875-3p, hsa-miR-6883-3p, hsa-miR-7153-5p, hsa-miR-8066
